Organism: Homo sapiens
Source: Harmonizome dataset GeneRIF Biological Term Annotations
Set type: biological term
Association: gene-biological term associations from literature-supported statements describing functions of genes
Measurement: association by literature curation

Genes (7):
CD163, CHIT1, TNFRSF8, IFNG, SERPINA1, CRP, IL6

Gene list: neopterin
A member of the neopterins that has formula C9H11N5O4. (Chemical Entities of Biological Interest Ontology, CHEBI_28670)
